Transcription factor: ZNF607 (zinc finger protein 607)
Species: Homo sapiens
Database: ChEA3 tissue library, retina
Content: genes co-expressed with the factor in samples of this tissue

Co-expressed genes (300):
ZNF227, ZNF260, ZNF461, ZNF146, ZNF180, ZNF708, ZFP30, ZNF253, ZNF491, ZNF627, ZNF781, ZNF443, ELP2, CH17-258A22.4, ZNF550, ZNF420, ZNF222, SS18L1, ZNF565, CEP95, MIS12, ZNF737, ZNF404, UBA2, ZNF567,
ZNF763, ZNF350, ZNF614, GDPD1, C21orf91, RP11-255H23.2, RNMT, COIL, ZNF790, ZNF211, ZNF682, RP11-15H20.8, TTC3, ZNF24, ZNF134, ZNF112, IPO5P1, ZNF433, ZNF606, AMZ2P1, AC006449.1, AC006449.2, ZNF160, METTL16, SYNRG,
RBBP9, ZNF551, PAXBP1, ZFP1, NINL, ZNF182, ZNF610, ZNF792, ZNF841, ZNF776, PRPSAP2, ZIK1, CBX1, ADNP, PAFAH1B1, RTL5, RBMX, ZNF20, ZNF833P, ZNF304, CASC3, ZNF846, NUDT21, RBM39, SPAG9,
ARMCX5, ZNF45, CTPS2, TMEM170A, NOL11, ZNF397, RP5-981L23.2, ZNF136, EPX, IREB2, SMAD4, ZFP90, MKS1, ZNF43, RIOK3, ZNF417, ZNF266, DHX40, MBTD1, ZNF507, MSL1, ZNF778, VN1R108P, ZNF558, TRAPPC13P1,
HMGN1, ODAD4, AC084219.2, KDM6A, ZNF329, SUGP2, OFD1, LRRC37B, MMD, VEZF1, YPEL1, DCAF7, THOC1, RANP4, PIAS1, HEATR6, GOLGA6L9, DDX5, ZNF137P, ZNF664, DLG3, GSE1, ZSCAN2, ZNF334, SKA2,
SPIN3, MIB1, RPAIN, RHOT1, RFPL3S, MTNAP1, ZNF232, LRCH2, HSDL1, RAB28P5, EIF4A2, TLK2, ZNF738, ZNF823, CTC-559E9.13, CWC25, SEMA6D, TARS3, ZNF175, ZNF155, ZNF337, DPY19L3, BNIP3P17, WDR82, SRRD,
CHRNB4, NPEPPS, PARP16, ZNF154, ZMAT1, MEX3C, RPRD1A, ZNF663P, INSM1, ZBTB33, RP4-669P10.19, ZNF254, RSPH14, ZNF181, ZNF234, ZNF711, ZNF30, WSB1, SUMO2, ANP32A, INTS6L, SCML2, PBX4, ZNF671, CFDP1,
ZBTB26, ZNF302, SMG8, TIGD7, MAP2K4, SMIM17, ZNF473, CTDSPL2, RELCH, SIAH1, ZNF235, ZSWIM3, POLR3F, HNRNPC, ZNF83, RNFT1, NPIPA7, TAF9B, ZNF569, SLC39A6, DCTN4, CARD8, ZNF594, MBIP, ZNF816,
POLI, ZNF529, CTC-523E23.9, NRIP1, MSI2, RP11-835E18.4, HNRNPH3, ZNF586, BRWD3, RGL4, ZNF570, ANKDD1A, SMARCE1, ZNF878, BLMH, ST13, IGLV5-52, ZNF382, ARL2-SNX15, AC024937.4, ZBTB14, SRSF6, PAN2, ZNF649, ZNF286A,
ZNF700, PRUNE1, ZNF69, SRSF5, NPHS1, HIC2, PPM1D, IST1, AC000041.8, IGDCC4, RNF138, POLG2, ZSCAN26, RPL21P3, ARMCX3, BTF3L4, LTN1, ZNF770, ULK2, TMEM121B, CECR2, TAF7, ARK2C, RP11-242D8.2, DDX17,
MTMR4, ZNF23, NKRF, CCP110, ZNF559-ZNF177, RRAGB, SETD6, ZIC3, SON, NREP, ZNF223, LRRC28, LUC7L3, ZNF532, LMAN1, NPIPP1, ZNF559, PPP4R3A, ZNF699, YJEFN3, CYP2D6, TMLHE, ZCCHC18, RP11-724O16.1, FBXO11,
ELP1, ZNF799, CRYZL1, EIF3L, AC074141.3, COX8C, RBBP6, RPL22, ARMCX1, CTC-523E23.10, HAUS1, ZNF821, RPS6KB1, RP11-420K14.3, NUDT11, ZNF230, SPRY3, PANK2, TMSB4XP6, LIG3, H3-3B, UBXN4, RP11-420K14.6, C19orf44, ZNF555
